Organism: Mus musculus (genes given as human orthologs)
Source: Harmonizome dataset MPO Gene-Phenotype Associations
Set type: phenotype
Association: gene-phenotype associations from phenotyping studies of knockout mice
Measurement: association by various assays depending on phenotype

Genes (22):
- NFE2L2 (NFE2 like bZIP transcription factor 2)
- JAK1 (Janus kinase 1)
- ACOX1 (acyl-CoA oxidase 1)
- CREM (cAMP responsive element modulator)
- CAV1 (caveolin 1)
- CCNG1 (cyclin G1)
- NME1 (NME/NM23 nucleoside diphosphate kinase 1)
- CCNDBP1 (cyclin D1 binding protein 1)
- CENPE (centromere protein E)
- CEBPB (CCAAT enhancer binding protein beta)
- C3AR1 (complement C3a receptor 1)
- IL6 (interleukin 6)
- EGR1 (early growth response 1)
- HIF1A (hypoxia inducible factor 1 subunit alpha)
- MGAT3 (beta-1,4-mannosyl-glycoprotein 4-beta-N-acetylglucosaminyltransferase)
- SERPINC1 (serpin family C member 1)
- TIMP3 (TIMP metallopeptidase inhibitor 3)
- IGFBP1 (insulin like growth factor binding protein 1)
- C3 (complement C3)
- REG1B (regenerating family member 1 beta)
- PCSK9 (proprotein convertase subtilisin/kexin type 9)
- FAH (fumarylacetoacetate hydrolase)

Gene set: abnormal liver regeneration
deviation from the normal ability of liver to regenerate healthy tissue following partial hepatectomy (Mammalian Phenotype Ontology, MP_0002658)
Link: http://www.informatics.jax.org/searches/Phat.cgi?id=MP:0002658
